microRNA set: acetylcholinesterase activity (GO:0003990)
Species: Mus musculus
Database: miEAA, GO Annotations indirect mature

microRNAs (2):
- mmu-miR-132-3p
- mmu-miR-9-5p
